microRNA set: KIAA0556
Species: Homo sapiens
Database: miEAA, miRTarBase mature

microRNAs (3):
hsa-miR-32-5p, hsa-miR-92a-3p, hsa-miR-92b-3p
